Organism: Rattus norvegicus
Source: Gene Ontology annotations
Aspect: biological process
Evidence codes: IBA biological aspect of ancestor; IEA electronic annotation; IMP mutant phenotype; ISO sequence orthology; ISS sequence or structural similarity

Genes annotated directly (6):
- Pla2g15 (phospholipase A2, group XV): involved in, ISS; IEA; ISO
- Pgp (phosphoglycolate phosphatase): involved in, IMP PMID:26755581; IEA; ISO
- Pemt (phosphatidylethanolamine N-methyltransferase): involved in, IMP PMID:8445336
- Gpat2 (glycerol-3-phosphate acyltransferase 2, mitochondrial): involved in, IBA
- Pnpla3 (patatin like domain 3, 1-acylglycerol-3-phosphate O-acyltransferase): involved in, IEA; ISO
- Gpam (glycerol-3-phosphate acyltransferase, mitochondrial): acts upstream of or within, ISO | involved in, IBA

Genes annotated directly: involved in, IEA (4):
Pla2g4a, Fig4, Abhd4, Gnpat

Further genes annotated to more specific terms (239):
Lclat1 Itpkc Galr2 Impa2 Mtm1 Pigc Pgap2 Pigm Lpgat1 Stard7 Uvrag Inpp1 Plcg2 Pitpnc1 Lpin1 Pla2g2d Pi4k2b Mtmr4 Far1 Prdx6 Synj1 Pigb Efr3b Pigu Dgkg
Plcd1 Bpnt1 Pnpla8 Pikfyve Dgka Serinc1 Cds2 Ipmk Pip4k2c Pla2g4d Apoa2 Agpat1 Pgap4 Nr1h3 Abhd8 Dgkk Pcyt2 Ptdss1 Plaat3 Gpat3 Cwh43 Becn1 Inpp4b Synj2 Inpp4a
Agpat2 Etnk1 Selenoi Nr1h2 Dgkh Lpcat2 Lpcat1 Mecp2 Pla2g7 Pnliprp2 Abhd16b Inpp5k Abhd6 Pigv Fabp5 Vac14 Inpp5e Chka Pla2g4e Pgap3 Crls1 Plcb3 Plcb1 Atg14 Pla2g1b
Plce1 Lpcat3 Abhd16a Dgkd Pnpla6 Ttc7b Hsd3b1 Pik3c2g Pip5k1c Pik3r4 Pik3c3 Itpka Pik3cg Dgkq Dpm1 Lpcat4 Pigx Mtmr2 Pigp Pcyt1a Pik3c2b Pla2g3 Pign Pld1 Inpp5j
Gpcpd1 Abhd12 Pigo Pik3cb Acp6 Pla2g2a Serinc5 Pigs Mboat2 Pla2g2f Inppl1 Dbi Pip4k2b Lcat Pnpla7 Agap2 Serinc2 Piga Napepld Cln3 Pitpnm2 Pi4ka Pla2g4f Sh3yl1 Pigg
Dgki Ip6k1 Itpkb Pon1 Plch2 Ptprq Pigw Pla2g2c Inpp5d Oc90 Mppe1 Abhd12b Pik3r1 Plscr1 Ptdss2 Mtmr1 Pgs1 Plcb4 Tnfaip8l3 Inpp5a Mtmr6 Plaat1 Plaat5 Cept1 Pcyt1b
Cds1 Smpd4 Chkb Hadha Pten Pip5k1a Dgkb Ptpmt1 Pip5kl1 Pik3c2a Pik3r5 Liph Pi4kb Pigl Bpnt2 Pld2 Etnk2 Sh3glb1 Abhd3 Plcl2 Naaa Nudt4 Pla2g4c Pigz Pip4k2a
Pla2g5 Cdipt Phka1 Abhd5 Enpp2 Mtmr3 Inpp5f Pi4k2a Inpp5b Apoa1 Arv1 Lipi Gdpd3 Pla2g2e Dgkz Pisd Dhrs7b Lipc Gdpd1 Ocrl Hycc1 Sacm1l Etnppl Pla2g4b Gpat4
Ip6k2 Fgf7 Pla2g6 Gusb Pigq Mboat1 Plcg1 Tmem150a Mboat7 Pla2g10 Pigh Pik3cd Pip5k1b Plb1 Abca3 Slc30a5 Tamm41 Agpat4 Ip6k3 Serac1 Pip4p2 Apoa4 Pik3ca Pigf Pip4p1
Mtmr7 Plcl1 Tafazzin Plcb2 Chpt1 Smg1 Atm Alox15 Ajuba Dpm2 Gpaa1 Pitpnm1 Impa1 Dgke

GO term: glycerophospholipid metabolic process
The chemical reactions and pathways involving glycerophospholipids, any derivative of glycerophosphate that contains at least one O-acyl, O-alkyl, or O-alkenyl group attached to the glycerol residue.
Identifier: GO:0006650
Synonyms: glycerophospholipid metabolism; phosphoglyceride metabolic process; phosphoglyceride metabolism
Parent terms: is a phospholipid metabolic process; is a glycerolipid metabolic process
Child terms with annotated genes: GPI anchor metabolic process (28); phosphatidylserine metabolic process (19); phosphatidylethanolamine metabolic process (28); CDP-diacylglycerol metabolic process (8); platelet activating factor metabolic process (8); phosphatidylcholine metabolic process (58); phosphatidylglycerol metabolic process (25); phosphatidic acid metabolic process (28); glycerophospholipid biosynthetic process (145); glycerophospholipid catabolic process (31); phosphatidylinositol metabolic process (65); 1-phosphatidyl-1D-myo-inositol 4,5-bisphosphate metabolic process (8); 1-phosphatidyl-1D-myo-inositol 3,5-bisphosphate metabolic process (3); phosphatidylinositol 5-phosphate metabolic process (2); lysobisphosphatidic acid metabolic process (2)
